Gene list: MOLT-13
Species: Homo sapiens
Database: Harmonizome dataset GDSC Cell Line Gene Expression Profiles
Description: Human T cell leukemia cell line; established from the bone marrow of a 2-year-old girl with T-ALL (T cell acute lymphoblastic leukemia, FAB L2) at relapse in 1983. (BRENDA Tissue and Enzyme Source Ontology, BTO_0004171)
Set type: cell line
Association: gene-cell line associations by differential expression of gene across cell lines
Measurement: gene expression by microarray

High expression (248):
CLEC4A, VANGL1, TRAT1, RCBTB2, ZBTB16, SEPTIN6, B4GALT6, CCR9, MPP1, PTGDR2, SEMA4D, MTF2, STAT5A, CD7, ARID1A, ICOS, TBCD, RHOH, CD34, ZBED4, NOTCH1, GALNT2, AHI1, ZNF257, KLRB1,
IQGAP2, SETD1B, NEK7, JARID2, RTF1, SELL, FLI1, CTSW, ITGAE, USP20, LST1, GVINP1, ST18, SH2D1A, PIGV, ZNF695, NHERF1, CPA3, GNA15, PADI4, FAM30A, ZNF506, IL9R, ARHGEF6, FRYL,
TSPAN7, CLC, CTCF, TRA, SELP, ZNF423, GZMA, PTPRC, TASP1, DPEP2, KRTAP5-9, NARF, RNASE6, LPAR6, AIF1, BAHCC1, SLA, GNAQ, TESPA1, ETV5, ZNF93, TBC1D31, CD244, CD3E, MACROH2A1,
NFE2, ATP2A3, CHRNA9, SOAT2, ETV6, LCP2, FAM124B, SMARCA5, CD5, CDK5RAP3, GPR171, PLCH1, NUP50, SCN7A, IL4, MYH13, CKLF, PRKCQ, XPNPEP2, CASP3, ITM2A, CD1A, HNRNPR, PIK3C2B, LAX1,
GALNT6, MPL, CD247, ZKSCAN7, S100PBP, POU4F1, ALDH1A2, RANBP2, DNMT3B, MKRN3, H6PD, FXYD2, KIF11, CD3D, CD96, GABPB2, ZNF443, RFX7, LTB, FLT1, IL2RG, CXCR3, GNLY, GIMAP5, LIMS2,
ANKRD26, CSTF2T, KLF12, ICAM3, CD28, CR2, EVL, ACAP1, IGHV1-69, PROZ, STAU2, CDK6, ZBTB14, ERG, UBASH3A, MSR1, TRA2B, ZNF44, DGKA, ADA, ELMO1, TRRAP, VPREB1, GRAP2, ZNF85,
GIMAP6, VPS13A, HOXA7, RHOG, ELAVL1, MAX, TOX, PECAM1, PSTPIP1, DENND2D, ANP32A, SMG1, CD69, LCT, ADCYAP1, ARHGEF7, KRT1, NOL11, WRN, PAICS, TCF7, CD1B, ITGA4, DCP2, ZNF180,
ADA2, ZAP70, IL18RAP, SLC35E2A, KCNMB1, MAPK14, MARCHF8, NKTR, PIKFYVE, RBMX, ZNF134, IKBKE, PCLAF, SLC4A8, LCK, SH2D2A, MBP, YPEL1, KLHL3, PGLYRP4, CYTH1, APOBEC3F, ZKSCAN4, CHI3L2, HDAC4,
PAPOLG, SLIT1, MGA, DNAJC9, CD3G, SPINK2, AMPD3, CCSER2, ICAM2, PELI2, DNTT, ZNF671, RUNX1, TRAPPC8, RMI1, SH2D3C, MBNL1, ARID3B, CASP2, GP5, IGLL1, GPR65, CLDN5, CD300A, ATP2B4,
CD6, KIR2DL2, LEF1, ZNF184, HNRNPM, NAG18, SACM1L, ASB9, APOL3, DDX42, DEF6, STMN1, E2F3, ANKRD53, LILRB2, CD93, TNFAIP8, YTHDC1, MAGEL2, HS6ST1, ITK, SREK1IP1, KDM3A

Low expression (228):
DSTYK, UEVLD, SLC6A8, ASIC3, GFPT1, KLHL2, TRIP6, ZNF239, STAG2, DYNLT1, LGR4, HMOX1, CYB5R1, ZNHIT2, VEGFA, SRC, ZFTRAF1, SLC22A3, ASPSCR1, MPP3, CNNM2, ZNF34, TNFSF9, TSPO, PREPL,
PTS, NANS, LRRC8E, PSG6, CHST1, PREX2, ISOC2, MAST2, PLXNB2, TRPM3, SLC39A1, CLCN5, CYP51A1, ALDH7A1, FGF5, MATN3, MXI1, ZBTB38, VAPB, B4GALT2, CCN3, GNB2, ERI2, PPFIA3, MPP2,
CXCL10, DNASE2, RAB6A, FNDC3B, NAGA, ESRRA, HCG4B, DOLK, TWF1, ABCA3, MOCOS, TTC23, PYCR1, CPNE3, TULP4, RHOQ, FZD3, AGPAT3, THAP10, SLC38A3, CNIH4, SGMS1, NFE2L3, GPR161, KDELR3,
PLOD2, FAM50A, ARHGAP10, TOB1, LZTS3, CDK20, BEAN1, TRIB3, SPAG1, SLC22A5, METRN, KRT6B, TIPARP, HIPK3, SLC27A3, PTGES, UNC13B, CDC42EP2, IL36G, PAX8, EEF1A2, VGF, CD1E, PIP5K1A, RND3,
EIF2B3, SCARA3, CACNA2D2, HSPA1B, SEMA3C, ECHDC2, LITAF, SNX7, EML2, ACTC1, ECI1, TBK1, HTR1F, URGCP, GPC5, TFCP2, SARS1, AMMECR1, SUN1, FCN1, SLC52A2, GEM, ACSL1, TUBG2, EIF6,
SLC35D2, LMNA, PHLDA2, PRRG1, STX3, VPS37B, OS9, HLA-DPA1, PEA15, DLGAP4, AR, CBR1, SH3PXD2A, HACD2, IRAK1, CHKA, LAMA5, ESRP2, SLC39A14, ZNF35, CLCC1, EPN2, MICU1, VEGFD, TM4SF5,
MAP3K5, BMPR2, SLC17A5, RIOX2, HKDC1, RAB1A, NXPH4, SCPEP1, RALA, BMP8B, FAM3A, TNFRSF10B, GPRC5D, DGKQ, BGLAP, TNFAIP1, SH2D4A, ZNF768, IFI30, GNA11, PTPRF, HSPG2, ABCG4, GNS, PRKAR2A,
RNF185, DUSP5, TPMT, SERPINB6, CADPS, SLC25A23, RAB6B, KHNYN, OPA3, ULK2, LTBR, KDELR2, KIF1B, GORASP1, SLC12A9, RPP21, UGGT1, FBXL6, PTPRR, SARS2, SLC13A3, ARHGAP29, SQSTM1, HDAC5, LDHAL6B,
OSBPL10, PSEN2, NFIB, TRIB1, ETFA, WNT5A, LOC81691, PLOD3, BEST1, FRMD4A, PSMB5, TLN2, HEBP1, CD151, ICAM1, CLEC1A, LIF, CDKN1A, GMPPA, SOCS5, PHACTR1, C1GALT1C1, CAP2, NPPA, MEST,
TFF1, GDF15, CD63
